# glycogen biosynthetic process

Organism: Homo sapiens
Source: Harmonizome dataset GO Biological Process Annotations
Set type: biological process
Association: gene-biological process associations from curated gene annotations
Measurement: association by literature curation

The chemical reactions and pathways resulting in the formation of glycogen, a polydisperse, highly branched glucan composed of chains of D-glucose residues. (Gene Ontology, GO_0005978)

Genes (25):
AGL AKT1 AKT2 GBE1 GCK GYG1 GYG2 GYS1 GYS2 NHLRC1 NR1D1 PER2 PGM1 PGM2 PGM2L1 PGM5 PHKG1 PHKG2 PPP1R3C PRKAG3 RPS27A UBA52 UBB UBC UGP2

Link: http://amigo.geneontology.org/amigo/term/GO:0005978
